# enamel mineralization

Organism: Homo sapiens
Source: Harmonizome dataset GO Biological Process Annotations 2025
Set type: biological process
Association: gene-biological process associations from curated gene annotations
Measurement: association by literature curation

The process in which calcium salts, mainly carbonated hydroxyapatite, are deposited in tooth enamel. (Gene Ontology, GO_0070166)

Genes (7):
AMELX, AMELY, FAM20A, FAM20C, SLC24A4, STIM1, TBX1

Link: http://amigo.geneontology.org/amigo/term/GO:0070166
